Organism: Sus scrofa
Source: TISSUES (Jensen lab), experiments channel; confidence from 1 to 5 (part 1 of 3)
Aspect: BrendaTissueOBO

Genes annotated directly: confidence 0, Array (3598):
PLEKHA6, XKR4, NGFR, PMM1, SIDT1, FST, ABAT, CDCA5, NDUFB11, ACSS2, NLRP3, NEO1, DENR, SLC26A1, LPCAT1, NRL, A0A287B4H3_PIG, STX12, TMEM237, NCF1, PCID2, SEC13, NDUFA3, MEGF11, PRR15,
TACSTD2, TBCCD1, FNTB, LIN7B, LOC100523624, SSU72, EID1, ERN1, AEN, TANC1, GAS7, PASK, PNCK, EHHADH, TRPV5, DCPS, NIPAL3, PDE3A, P2RY13, FAT3, SMYD5, NPR2, PLXNB1, SCARF2, DDX23,
SLC45A4, TRIM62, CSRP2, CD79B, CEP57L1, KCNB1, DYNC1I1, GSTM3, NDOR1, I3LFU3_PIG, PNPLA2, SMIM19, INS, MBOAT2, KIFC3, APLF, HTRA3, CCL4, TLR5, DUSP16, PLPP2, ATG16L1, PPL, TUBB2B, PSRC1,
CILP, TP63, CCDC15, OXCT1, A1CF, ENAH, GAB1, GOT1, ASTN2, ELAC1, LRCH2, CYP4A24, IRAK2, CENPQ, ADAMTS2, TBC1D22B, FSCN1, DNAAF8, KCNJ11, PCDH7, SRD5A1, DAB1, METTL1, SLC9B2, AXIN2,
PEBP4, ZNF250, SLC30A4, L3MBTL3, NEU3, CA9, PTH2, MPDZ, VAMP3, IL18BP, PCDH1, IL21R, CDH11, ELOVL1, TREX2, METTL14, SNTB2, KASH5, SERPINB8, C6H19orf18, HECTD4, GRM7, URM1, TMEM243, CFAP157,
P3H1, HACL1, PPM1L, EIF3M, DMRTA2, LRFN2, CRYAB, CXorf21, USP5, CYBC1, HTT, TNS2, MEOX1, SYNPO2L, CCDC120, SCUBE3, CRYM, SRPK2, RNF123, POMT2, AFG2B, CSF3, I3LND9_PIG, CLCN5, OSBPL1A,
MOK, ITGA5, TRIM35, LRIT1, PENK, BPIFA1, GNPAT, POLR3F, PRKD1, LOC100152206, EDA, CHCHD5, APLP1, FXYD2, ESPNL, PNOC, TRIB3, GCC1, RAB11FIP5, NQO2, F1RWE6_PIG, CCL22, FAM13C, SLCO1A2, GLI2,
PAQR3, DUSP28, NTPCR, LOC100524873, CFAP20, PHKA1, UNC80, SLC38A10, MIR205, ADGRG6, XPA, UTP6, CFI, DDAH1, TLE2, SNRNP35, MYBPC2, NUP35, INSYN2A, CDH2, VPREB1, EEF2KMT, TTC24, TMEM120B, KIF21A,
TENT4A, C5, TMEM109, LCN10, PLCH2, EDAR, TAS2R9, STBD1, KCTD6, DIPK2B, ICMT, SYTL5, SRGAP1, TAF10, MYO1G, NR1D1, GPAM, TRIM65, ZMAT5, PCGF1, ABCB9, TRNT1, PER1, PLEKHM2, MAML2,
MCRIP2, NCLN, GPD1L, DNASE1L3, ATP6V1F, CD248, LOC100524508, RNF6, LOC100515166, TUBE1, RPRD1A, PALMD, CRTAC1, LOC100514282, MAP2K6, LLPH, SLFNL1, LOC100520042, ACKR1, CNIH3, AP2S1, MGAT2, CAMTA2, METTL5, RP1L1,
WNT7A, MICAL1, TIMM22, CAVIN2, HMGXB3, ATP6V1B1, RBM15B, NOPCHAP1, RTCA, CEP128, PLOD2, STXBP6, ZDHHC2, PDIK1L, PRPF31, C12orf49, INTS5, BEX3, VTI1B, ISM2, CTNND2, LDB3, PLS1, SLC75A1, LOC110258131,
NGB, STK32A, PHETA1, PPM1M, NOP9, PKMYT1, POLR1F, A0A5G2RFA1_PIG, MROH6, RNASEH1, P3H3, DAB2IP, IL17RC, TMTC1, PFKFB4, PGLYRP2, CORO1A, S100A14, MYO18B, KLK1, C1RL, F1SMH2_PIG, DNAJC15, GDF2, SESN2,
FAM78A, DPY19L4, MYO5B, BOLA3, MICALL1, GSDMD, FCAMR, DIS3, SUGP2, RHEB, SYNPO2, C2orf49, BLNK, SLC26A2, XRCC3, CISD3, GP2, ALDH5A1, TLL2, DCLK2, SERPIND1, RBM41, TRAPPC13, PDE1B, GLE1,
NPAT, ENHO, LOC100523310, UNC13D, SPNS3, PODXL, GOLT1B, C5orf22, R3HCC1L, BAX, THY1, TTC4, CCR10, PDYN, DENND11, PAQR4, LOC100152566, AKT1S1, NDUFB4, KCNK1, PKP1, YIF1B, USP36, LCN15, DPH5,
UBE2V1, TATDN3, SFI1, CNTFR, ABITRAM, FANCB, GIT1, LCAT, EHD4, CAMSAP2, CNOT10, MRPL36, NFE2, DNMBP, VCF1, RNPEPL1, PDIA5, VRK3, TUBGCP5, APOA1, SEMA4F, I3LLG5_PIG, BOK, CCDC47, TLR9,
RIOK1, RGP1, ATR, GK5, BSPRY, ZSWIM8, SFTA2, MACO1, TECPR1, TTYH2, SNPH, RHOA, MSMB, OLFML2A, ST7, PRSS23, CTDP1, PCDH9, ANKRD50, RHPN2, SNAP91, ZNF629, ARK2C, PSMG4, FBXO22,
UBA7, PCCA, ACSF2, FAM222B, LRRC43, YAP1, CHPF, SNTA1, MOB3C, GREM2, STK32C, KIF22, RPUSD3, LOC102158088, SWT1, DUSP26, RPS15, I3L9Z6_PIG, SKA3, HOXD4, BCL6B, ENDOD1, MORC3, BBS12, ZNF770,
DDX31, PLAA, ZNF624, TMEM151A, RPUSD1, FAM135A, FERMT2, TEP1, BPHL, TEX30, ARHGEF11, FLT1, PFDN5, PCBD1, MMP14, TMEM144, THAP7, MIR196A-2, BBS4, DMRTB1, PANK1, ELF4, MAP1B, PANX1, SLC28A3,
VPS8, SLC39A1, USP6NL, AARS2, DNAJA3, SV2A, VCAN, GLRX3, TAF1C, ALG5, PJA1, GBE1, LOC100510975, RCAN2, NDP, BCL2L13, EPB41L5, MTBP, SAV1, NEFM, UGT1A6, SCN5A, FZD10, ZNF326, EDEM2,
NOL10, HAUS5, CNNM4, F1S9H7_PIG, ANKS1A, C9, SMO, ZCCHC14, B3GNT6, MCEE, GLIPR2, ZC3H4, MAP2K5, DNA2, STOML2, KRT10, GATB, ORAI1, SYT1, MC3R, TMEM116, ZPR1, A0A5G2RDH0_PIG, SNX9, FBXO40,
FMOD, OSBPL10, LOC100153093, FBXO25, EDNRB, LOC100626604, CP, MGST3, HMX2, SLC45A1, NMRAL1, RNF222, PAOX, PHYHIP, AEBP1, DNAJB14, RGS6, ATP5ME, LOC110255217, CAMKV, MFN2, ENOX2, INTS10, SLC25A16, GORAB,
TRMT2B, WDR35, LRRC4, NT5DC2, EPB41L2, KLHL42, MECOM, CEP250, TSTD3, CAMK1, NT5M, LHX9, PLCG2, MRPS17, CECR2, QRSL1, MMP9, EFHC1, LCMT2, KCNJ3, FBXO6, CDPF1, TAF1D, ALCAM, WDR24,
HCRT, KYNU, DPP10, KIAA0513, DHCR7, LOC100518330, IFNA1, MIR9-1, RPL26L1, NUDT13, GLMP, CORO6, SLC25A20, FHL2, HSF1, MIGA1, AKIRIN2, HPD, MIR34A, FGF23, SLA-DMB, TCEANC2, SCARA5, PDE12, SEMA3C,
SPSB4, TSPO2, SPR, ASAP2, LFNG, NPAS2, BUD23, CALD1, ALKBH6, SLC2A7, TMEM234, MAMDC4, TRPC4, HTR3A, TRMO, DIS3L, SH3TC2, TRABD, ALG2, DCLRE1A, ARHGAP39, SMYD1, MRPL35, SH3GLB2, FSD1L,
APOO, E4F1, PLGRKT, DLD, GPR68, MRS2, GLTPD2, GRHPR, HEATR6, H2AC1, MAFK, CACNA1I, GDAP1L1, HK1, ATP8B1, DNASE1L1, TMEM198, MRPL43, SLX4, LOXL4, LOC110255374, IGSF21, PRKCZ, GPT2, HOXB5,
NFKBIZ, MBOAT7, RWDD1, ZER1, KLF4, PTGER4, PKLR, F1RF63_PIG, MIR98, HOXC13, CDK14, STK3, FBP1, HMX3, TGM2, SORBS2, PYGB, EZH1, MRM3, DGAT1, SERTAD1, TCEAL4, FGFR1, FDPS, SLC25A32,
POGLUT1, RELL1, DOK7, EGFL7, KMT5A, EEF1E1, CELF6, TMEM8B, FOXP2, TIPE2, TRAF7, TLCD3A, PITX2, COPS7A, UROD, LSR, TSTD1, SLC44A1, CHODL, FAM131C, MSX1, UBE2L6, NCAPH2, TMEM229B, TESK2,
GNL3, GEMIN2, TELO2, NCF4, ROBO4, SLC35E4, CALCR, RTN4RL1, IKBIP, FITM1, TRMT9B, C8orf37, IMPDH1, ABL2, NIP7, SIM1, DSG1, TFEB, EPHA4, NUB1, RCHY1, IRGQ, ZNF274, CDH13, RPS6KA5,
ANAPC11, HES3, TTLL3, NRIP1, KRT73, LRTM2, RAB4A, STING1, ARHGEF15, LMTK1, CENPV, TMEM101, STC2, HK3, ALKBH2, TRAF3, TOMM20L, SLC25A53, PILRA, AK8, LOXL2, CACNB2, FKBP3, HHIPL1, ZNF648,
NTNG1, RAI2, ATP1B2, CDT1, CCDC17, CUL4B, SEZ6L, HSPB6, PPP5C, IZUMO1R, RGR, C4H8orf33, EFEMP1, C3H2orf42, XRCC6, RCL1, KCND2, DLX1, IVL, FBXO31, LDLRAD2, SESTD1, ABT1, SLC3A1, EIF4E2,
OR51E2, ABCF1, IL25, NPAS3, DDX51, CNN2, P2RX2, LRATD2, LNPEP, RITA1, OBP2B, CHRDL2, PALM2AKAP2, MACROH2A2, VIPR2, C4H1orf52, LMX1B, DUSP10, NFATC3, RGS12, EMC1, SPATA2L, CIDEA, NRG3, HSPB8,
ZNF576, ITGA11, BEND4, RIMKLA, FLYWCH1, LIG1, MIR100, LHX4, SOST, HSD11B1, SLC7A1, SMS, GPD1, RCC1L, TM4SF1, XKR8, NUP93, LOC100152873, CEBPA, ZUP1, RMC1, TAGLN, INPP5J, MRPS14, RUBCNL,
RWDD2A, BNIP1, PARP12, WDR33, A0A480RQR3_PIG, CTTNBP2NL, FBLN2, MIR152, TLN2, RND3, RAMAC, CBX1, METTL22, CYB5R1, ZC3H12C, PSTPIP1, GNPDA2, PVRIG, ADAMTS15, MED8, ZSWIM1, LOC100518442, LOC100524737, RHOU, RPS6KA1,
STRIP2, TM4SF18, TMEM44, FXR2, EBP, RECQL, SS18L2, CCDC51, ACADM, ENGASE, CD274, TNNT2, GALNT18, LGI3, LOC100523076, HDAC11, ZNF367, MON1B, ROBO1, SPINK4, MGAT3, RNF214, LDLRAD3, PDZD7, ADAM9,
ATP4B, LOC100152428, BTG3, WDR38, FAS, DOCK3, TIMM10B, MAL2, LOC100620532, SNRPF, MAB21L4, ETFRF1, ITGA6, TRAF4, ADAM8, ELAPOR1, RBP1, HAUS7, FKBPL, FRMD1, CINP, SUMF2, NKX6-1, TOR4A, CARD19,
CHCHD10, PPRC1, SLC34A2, IYD, CLCC1, GRP, IL16, ASNSD1, ASB8, CHD7, MIPEP, TEDC2, LOC100157785, ZNF365, ERO1B, VDR, NDUFB1, ZCCHC4, SOCS5, GPN1, PM20D2, LHX6, CYTL1, BOD1, INF2,
LOC100738083, ZFAT, RGL1, POP4, PRICKLE3, ARL9, RAB4B, A0A286ZW56_PIG, PLAAT3, CHMP1A, SMAD3, SLC68A1, NPTXR, POLDIP2, APOOL, SLCO2B1, CSF2, ODAD4, KLHDC8A, GALNT5, MMP23, CLMB, PRPH, WDR97, ALG12,
CCL21, GFI1, SCNN1D, RRH, C6H19orf33, SLC2A11, FUT9, RAB31, CD226, GFAP, DTWD1, CLDN17, HS6ST3, SVOP, RORA, LOC100523079, PPP1R3G, ZNF385A, MIR652, DCLRE1B, DFFB, SPTB, IFNAR2, CLASRP, TIMP1,
FAM178B, PHF7, FDXACB1, LCOR, KIAA0040, JAM3, EMC9, PRDM15, LIPG, POLB, MAGOHB, XIRP2, ACTR6, MMP7, SLC16A7, ATF3, ACSM5, RHCE, SPRED1, MCRS1, INSM2, CDH23, APOE, TREM1, ZNF184,
PCED1A, SGMS1, CACHD1, HAND1, RPRML, SCN7A, ZNF646, HPSE2, CNP, POU2AF1, MIIP, GABRD, KDR, DNAJB9, BMPR1A, ITIH2, FGR, ADCY9, NCKAP5, CLEC2B, MRPS31, MRPS6, MNX1, UFM1, SCN4A,
LRRFIP2, AZIN2, CNTN4, XRCC1, IFT54, KLHL35, C12orf10, RXYLT1, PWP2, ACVR2A, ABHD18, ZNF516, LOC100154782, ABCA3, DVL1, ABCG8, CRLS1, CTNNBIP1, TCTN2, MMP24, DYNC2I1, MIR504, BCORL1, LETM1, BICC1,
LOC100522225, ERICH1, TRIM72, PEX13, MICALL2, EIF2AK2, UPK2, SACK1F, MTARC1, ELK4, PHTF1, NDUFAF6, LYVE1, WLS, KNDC1, TMEM67, UHRF1, KPTN, PCSK2, CGNL1, PTPA, STK33, GGACT, CEP63, FCRLA,
MIR95, MIR1285, FBXO24, LYSMD4, PGAP6, SPICE1, A0A5G2QSV0_PIG, BORCS5, ADGRF5, ATP5MG, SCIMP, BCAS4, CABCOCO1, SH2B1, GPHN, MED4, MYO16, CAPN3, SORCS1, BCCIP, BTBD19, KIAA1143, KIF17, HOXB2, FMNL1,
UFSP2, LNPK, PRKRA, UBXN2A, SEC61A2, DNAH9, LOC100155138, TAMM41, SRSF12, TMEM242, CNKSR1, XBP1, UBXN8, PFDN6, FCHO2, GPR75, CLDN15, SGPP2, RAP1GAP, HES6, LOC100152878, SLC66A2, ESRRG, PGAP3, SAMD14,
FGD5, CLIP2, PIK3R4, GTF3A, TAMALIN, CEP170B, SMARCE1, WRNIP1, TPK1, PTGER3, TRIM7, KIAA2012, POU6F2, LMF2, PGD, BTBD8, CMSS1, NKG7, IHH, TAX1BP3, LRRN2, XRCC2, ABHD4, ABHD11, NOAZFP,
TMEM160, TAF13, PUS7, IL33R, NOL8, TNFRSF12A, SIRT1, SGPP1, EXOC3L2, TOX2, PCYOX1L, RGS1, MIR128-1, NUDT6, RNF20, COLGALT2, TARS1, KLHL1, TNS1, PRKAR2B, PPME1, DBNDD1, ABL1, SDC3, LOC100625810,
PRSS57, F1RYH2_PIG, DLGAP2, ZNF451, MIDEAS, USP21, PLCB1, EOGT, MXI1, ECE1, TCF23, GDPD2, JUNB, ADAMTS5, CNST, HOXA13, PDPN, DNAJC17, ATRIP, SERPINI1, NOL6, PLEKHM3, CCDC181, CCDC24, TIFA,
CEP152, FXN, ADAMTS20, CDH16, ATOH8, PHYHD1, CLCF1, DUSP5, SLC20A2, SPP1, CENPT, GPR108, MS4A12, EFR3B, CCN2, HOXB1, GADD45G, UTP3, SLC35A2, THYN1, DPCD, LOC100512210, PNPLA1, WNT9B, SDR39U1,
SSTR1, TUBA8, EXOG, SLC44A4, TXNRD3, DST, GFRA4, LIF, IFIT2, LRSAM1, SLC19A2, FOXA2, GFI1B, PRSS55, ANKRD34C, IGF2BP1, OTUD6B, CHFR, CHAF1B, RSPH14, SELENON, C11orf54, RPP25L, MET, GPR55,
LACC1, IFI35, BAG4, FUBP3, LIFR, PGM5, GNLY, NPRL3, CCNQ, LOC102164650, RDH14, VPS16, MSI1, FHIP2B, F1SER8_PIG, LRRK2, FMO5, AKAP3, ARF3, LOC100158167, TSEN2, MITD1, PTCD2, ZNF697, LOC396787,
TP53BP2, SLC24A4, OR10Z1, P2RY14, ZDHHC7, ATG12, BEX1, LOC100153240, RAP1GDS1, SNX30, UCK1, PRSS22, LRRC8C, ssc-miR-155-3p, OLFM1, E2F3, NME3, WWC1, LOC100516891, LOC100524388, TBC1D17, TMEM40, ZNF7, BET1, GRAMD2A,
PCDH19, GPX2, ZFP30, IFI44, PIBF1, ADAMTS8, A0A5G2QQM5_PIG, ANKZF1, PARVA, C15H2orf69, PLA2G6, SMYD4, OXSM, DYNC2H1, KCNU1, NTF4, NALF2, PCGF6, LOC110255221, ANKRD6, FIS1, MARVELD3, CCDC74B, HIRIP3, MAP4K4,
KLF5, DNAJB12, CRTC3, STX1A, LEPROT, ZNF213, HYOU1, CD200, FEM1C, TMEM208, PCK2, CADM3, TAF6L, LHFPL1, GLI1, FBXO30, KPNA5, KRT82, GSTZ1, BEST1, NDE1, SOX9, SLC52A2, ASB15, UBE2J2,
MLST8, NLN, TAF5, NUBP2, CPNE5, C3orf18, MRPS7, COL8A1, POMT1, CTNNA2, PLA1A, CCDC28A, TSR2, TUBGCP6, SNTB1, TIMELESS, KAT2A, KAZALD1, CHDH, DHRS1, ZMIZ2, G6PC3, SEC14L2, CCDC33, LHCGR,
KLF8, ALDOC, SPATA20, STX4, BANK1, PRRC2B, IRF1, LONRF3, PPP1R13L, WNK2, ZBTB24, MRPS5, AKAP7, MIR181C, A0A5G2QZE0_PIG, CHADL, TPT1, SORD, PBX3, VWA2, AMBRA1, TEAD3, SLC25A28, TTF1, POSTN,
RBM27, GINS3, RIMBP2, DGKZ, TENM3, PRRX1, C1orf198, TMEM156, SNX31, PTPN23, LRRC32, PTPRU, MTERF2, GTPBP10, NEDD9, SLC1A5, SPOCK3, CES3, TRAPPC14, AP1AR, MTO1, EPHA8, MRC2, CPN1, CYP2J34,
PLAG1, LIMCH1, GAB3, LOC102165484, EGFR, DPY19L3, BLMH, ITIH1, AMFR, AP1G2, MTHFD2, TCHP, IPO8, CEP41, CTPS1, ZNHIT6, REG4, BMP5, MTHFD1L, KCNIP1, GFER, JAK2, PPP3R1, CPED1, SARS2,
MR1, ADPRS, COL14A1, SLC45A2, CCDC9, REXO1, EED, LOC100152940, HMGCL, MST1, CST7, EIPR1, LEMD2, SCN3A, QRFP, DAXX, NSUN6, GPT, DET1, MYH7, PLP1, CYREN, VPS11, LOC100153719, RRP9,
ERCC4, NUDT18, PI16, TSSK4, LOC100512549, SLC15A1, I3LP47_PIG, CXCL16, ADAMTS12, SGTB, RPAP1, GALNT9, EMILIN2, ZBTB18, ZNF182, TCAIM, LOC100525318, ABCB6, KRR1, YEATS4, CTDSPL, F1RXJ3_PIG, AHSG, SDF2L1, BMPER,
EMC10, CADM2, CPT2, NKX2-4, C2CD2, DIO2, DCAF10, C4A, SACK1D, HENMT1, SYNC, SKIL, COPZ2, LOC100516511, SLAMF6, PDXK, SLC7A14, UBE2B, USP47, TRIM41, RBM42, FITM2, TLCD3B, UBR7, GTF2H2C,
LOC100157018, NENF, CAMKK1, NKAP, EME1, LAX1, LYRM1, CACNG5, EFCAB7, MMP16, PLD2, EML2, KHSRP, NAA38, TMEM86B, HJURP, TNIP3, PKD2L1, MRC1, TMEM151B, ATP5MK, TXLNB, ANGPTL7, CDC37L1, SDR42E1,
OR10A4, TTBK2, KISS1, COMMD3, CCDC18, ADPRH, C1D, PRSS53, RNF141, SLC5A2, TOPORS, MELK, PLPP7, ANKRD13B, CA10, EEF2K, OCRL, LOC100519710, KCNK17, WFDC3, IDH3A, CEBPD, SACK1G, ODF2L, SNAI2,
SLC16A13, HOXA2, CNTNAP5, PNLIP, BCAP31, IGF2BP2, ACOT8, IL12A, ATP10D, LTV1, SLC39A11, CDC40, CCNJL, LBP, LOC100512873, PPIL1, CNNM2, KLHL12, USP28, NFATC2, NRIP2, LOC100521825, RMI1, PLK3, NR4A1,
ARHGAP29, TROAP, SLC66A1, SMPD2, TCHHL1, IRS4, TBCE, C17H20orf173, OSGEP, SBSPON, POLR2H, TMEM184C, MIR484, SHOX2, CTRL, TUSC1, DSCC1, VPS18, KLHL2, PITX3, CELA1, A0A287ANG8_PIG, EXOC6, ID4, ELP5,
FGGY, PAK3, MRPL12, EGFL6, COL4A6, TEX44, TP53I13, BGN, SP9, DMXL1, UTF1, PPP1R3C, MYBBP1A, COMMD8, SLC5A6, CEP78, CD63, FNDC3A, FZD3, SLC35H1, SLC1A3, ADGRB2, S1PR2, A0A287AX26_PIG, TCF19,
ZNF283, C8G, BCAP29, PMF1, CLEC7A, KCTD11, PKN3, ACTR3B, JPH2, TAF1B, SNX11, TRAPPC2B, XYLT2, NAB1, RECQL5, CCDC188, NOP2, MAP2, NGDN, TMEM230, LRP2, PLEKHG5, CREB3L4, ITSN1, NKX2-5,
CRISP2, IL10RA, FLVCR1, TMEM102, DOK5, NAGPA, PAX5, ADD2, SLC30A8, SLC1A7, TRIB1, S1PR3, LOC100513415, EMILIN1, F1RXJ8_PIG, UPB1, ATXN2L, MBD1, GPR132, PMS1, EEIG2, SLC12A7, TRIM15, KCP, ZNF668,
FAM177B, ZFAND2A, FASTKD4, F1RHG2_PIG, TRIP4, NSUN5, RAD54L2, ACO1, SYN2, RELN, GGCX, TMEM158, POLL, DPT, CIDEC, WDR90, CPLANE2, SLC67A2, SHARPIN, FHDC1, THAP9, BRINP2, CCDC150, ELAC2, LOC100518301,
PSMC2, PHLDA1, C5H22orf23, KITLG, DOLK, GANC, SEC61G, RINT1, GRIP2, GALK1, TCF21, RFXANK, CIDEB, WDR3, POFUT2, RSRC1, KCTD13, SCIN, BATF3, TPST1, AGAP3, DDX56, MTOR, NKIRAS2, ARNT2,
SLCO5A1, NKX2-3, ALDH16A1, SEPTIN3, LOC100739490, AGT, RAB20, ITGB1, DMRT1, DCX, GSS, ANXA1, STAMBPL1, MRPS27, CCDC162P, SPRYD7, DUOX2, ELMOD3, PRKCG, ERGIC3, CASR, FCGBP, ADCY10, ESPL1, YBX2,
FMN2, LOC100520992, ZNF536, IFT43, RHBDD3, THAP4, RDH16, LOC100736607, PHKB, GRB10, HYPK, OGFOD3, TPST2, GTF3C6, DPF1, ACBD6, S100A12, RTKN2, POFUT1, ARHGAP21, AGTRAP, ICE2, GPR173, FRMPD2, LHX8,
C11orf80, GAREM2, STS-2, MYBPH, NCR2, SLC35B2, TIMM29, HOXB6, CFAP184, ARMC7, KIAA0586, TMEM43, GOLGB1, PSMD9, SCN2B, LOC100517771, VPS37D, IRF2BP1, ZFAND5, NDUFA10, SUMO3, MYLK4, EIF2AK1, SLC35B1, C2orf88,
PKP4, NDUFA1, STARD10, OLIG1, RASSF10, ARL1, TMEM26, FFAR1, E2F7, FAM3B, A0A287B5P1_PIG, PRICKLE2, AP5M1, SMG5, MYCN, SYN1, PLXND1, CLCN6, ATG2A, POLR1A, CBY2, JUP, MYT1L, EDDM3B, C18orf54,
CELSR3, ELMOD2, SYTL2, CYP11A1, GALNT11, MAP6, ATG9B, RHBDF2, ALPL, PPP2R2C, A1BG, TMEM177, KRTCAP3, CRPPA, C19orf12, F1SF13_PIG, DIPK1A, RASL10A, TSPO, MIB2, PRKAR1B, CRACR2A, VRK2, KRT72, BHLHA9,
PFKFB2, KIF27, TAF3, MTFP1, CLUH, FLOT2, CC2D1B, F1SUX2_PIG, STAG3, CTCFL, NPM3, ADGRB3, WFDC5, TAF1A, SHCBP1, DHX8, MIR411, MAD2L2, RNF151, CAMK2N1, CIB2, PPFIBP2, PWWP3B, XYLB, PNPLA8,
P2RX6, PLCD4, GMPR, STXBP1, ETNK2, GJD4, SH3PXD2A, ATF5, DTX3, PRKG1, DYNLT3, LOC100152710, WHRN, NACAD, ADI1, TMPRSS4, TRAPPC12, SP6, MAFF, KIF2C, FGG, PEA15, TJP1, TMEM47, USB1,
SPG21, SLC32A1, HEBP1, RARS1, SH2D6, RPAP3, TRPC3, THAP5, SLC15A2, C14H22orf15, NTHL1, GFM1, KHK, SOCS6, NPHP3, RENBP, VSTM2A, PCDH17, PEF1, ANKLE1, EZH2, ZNF175, PLSCR4, RFFL, LARP1B,
PIP4P2, IMMP2L, PRDM1, TCAP, LOC100626147, TASOR2, METTL2A, SLC24A3, ZSWIM9, SOX11, ssc-miR-19b, MDK, LOC100153340, GALM, PALS1, TCF7L2, PTPRG, CD59, SOWAHB, TMEM42, GABRB2, RIMS1, ZNF76, ZNF839, FXYD3,
USP2, HSD3B1, LRRC15, RAB26, DPPA5, LTBR, CCDC30, DLL4, RRN3, PHACTR2, RHBDD1, PPP1R26, CLDN23, FASTK, AKIP1, NIT2, ENOSF1, SCG5, PGM2L1, MAP3K21, I3LQ36_PIG, NUP42, B4GALNT1, NUDCD3, HIBCH,
MT1A, ADORA1, TMTC4, C2orf73, PLCE1, PRMT7, CADM1, BLOC1S1, NR2C2AP, VANGL1, SNRNP27, SIRAL2, WDR37, C15orf39, ZW10, RBM45, NDUFB5, C7orf50, RASL11B, RABGGTA, CDC123, TMEM239, HMMR, GINS2, RNASEK,
ZNF81, RIMS2, CDC42EP4, KCTD1, PGBD1, DOLPP1, LHFPL7, KRT5, CD80, RABAC1, SPRY1, KCNG2, CCDC22, PITRM1, SNX25, IFRD2, FASTKD3, IZUMO2, FN3KRP, L3MBTL2, RPS27L, VIPR1, PIDD1, OSMR, LRRC8B,
HSF2, PARP4, CCDC102A, TBCB, CNPY2, COL8A2, WDR11, THNSL1, ZNF79, CD19, SLC30A3, DUS1L, LEPROTL1, POLR3B, FARP1, PDE7A, ACAT1, PPP1R1A, POU3F4, LOC100124654, LOC110257935, RIPK2, CCR7, GRAP, FOXF2,
UBA5, TDRKH, GLCE, CLPTM1L, PSMC3IP, AMZ1, FOXL1, GATA4, SUGT1, ELL2, RASGEF1B, PIAS3, RBM44, ALKBH8, OSBPL7, ZBTB16, ETHE1, VENTX, PDP2, ZBTB3, KIF3B, NDUFA8, PLAUR, SYBU, LOC100738739,
S100A10, ZSCAN31, KRT32, CHRNA9, BIVM, JMY, SLC60A2, ROM1, STX18, OSBPL5, ARSB, TTC39B, NR2F1, A0A5G2R0J5_PIG, DENND2C, MRPL10, FGF8, CSMD2, MYH7B, FAM114A2, ERCC6, P2RY12, RANGRF, NCKIPSD, EXD3,
WAP, QRFPR, PPP1R9A, SNRPD3, PTPDC1, HOXB4, FGL2, KAZN, NPSR1, AMBP, CCN5, HSD17B1, SPSB3, NDC1, DNAI4, MYLIP, TAS1R1, LOC100522130, MYPOP, NLE1, NSUN4, ACOX3, ZNF280B, CYB561D1, MAIP1,
ABRAXAS1, SCCPDH, IL17RD, TGM3, DSP, BLOC1S5, DOCK9, CSF1, ANK3, SLC28A1, LOC100514986, VWA1, HMBS, CMKLR1, KCNG1, PNO1, PCYT1B, NPLOC4, GPRC5C, SDSL, MRPS35, TLE3, TTC9B, MINDY3, SEPHS1,
MIRLET7A-1, DNAJC27, WFIKKN2, SRM, DDX46, ARMC9, LRRFIP1, TMC3, B3GAT1, KLF7, ISLR, SYNRG, FCRL6, CACNA1E, ATP10A, TMEM168, ART1, DOCK1, WIPF3, ALOX15B, TMEM62, A0A5G2QK97_PIG, ARHGAP42, MDGA2, S100PBP,
TMEM139, TBC1D9, DUSP3, CHRNA10, INKA2, CPXM2, ZFPM2, NEURL1B, SLC9A7, NHSL3, SPINT2, WDR27, FNDC4, OSBPL6, CRISPLD2, LOC100154757, KLHL20, ZKSCAN4, INTS13, UTP14A, FRG1, MTG1, DQX1, NRDE2, CD209,
ENTREP1, IGSF11, SLC25A34, CFTR, USP49, ACYP1, KCNJ8, SCAMP5, STAT4, GSPT2, ADRB1, FAM3A, MTMR4, DIO3, CFAP36, XYLT1, HLX, DUSP13B, SKOR2, CYP1A1, MINDY4, SH3TC1, SMUG1, CLEC11A, TMEM183A,
HOXD3, POLD2, LOC100522401, ZBTB12, PRSS36, GMPS, RMND1, IMP3, MAP3K13, PDE1C, C20orf27, TMA16, PCSK6, METTL21A, LOC100514860, PRDX4, YTHDC2, CD40, HIGD1A, FAH, NECTIN1, MEGF8, MRPS30, DACH1, ZNF45,
BACE1, KLHL33, MESP1, SEMA3G, NDUFAF1, FLT3, TMEM129, FRMD4B, ECHS1, GCKR, PRRG2, DHX58, TMCC2, PFKFB1, FUCA2, UBE3A, ZNF662, GIGYF2, MIR146B, DTX3L, NOC4L, SERPINA3-2, TMEM114, TATDN1, SH3RF1,
TRPM6, STX11, SACS, RFC1, LOC100520991, CACNB3, TRAF2, ANKRD42, EML3, SLC27A3, TBC1D30, PPP2R5B, DCPH1, RBM23, PRKN, DMPK, LOC100154323, DHRS3, ALG14, BCL2L14, MCCD1, LOC100738412, P2RX1, GATA5, CAPG,
AHNAK, SLC36A1, AACS, PIR, EFS, DCUN1D4, ZFP1, PAK1IP1, SMURF1, POLD1, TMEM213, ABHD14A, HAS1, PHYKPL, B4GALT2, TCEAL1, PTPRJ, TNFRSF19, L2HGDH, ALPK2, SOX21, BCL10, RGS4, RRS1, ARHGEF12,
CPD, TXNDC17, NSUN3, TMEM222, WASHC1, VSX2, NDUFB6, CMTR2, PTPN22, PTCH1, FTCD, NOS2, PRND, F1S1S3_PIG, ANXA4, PLA2R1, AMELX, KCNH2, PLCL2, FAM217B, PIKFYVE, DNAAF5, MMGT1, USF2, USP18,
DHX40, NFKBIE, OTOS, HAVCR1, PSEN2, STMN2, LNX2, FBXL6, KCTD10, MIR2411, KIAA0754, SFXN3, CDR2L, ADAMTSL4, HMX1, RGS2, SLC47A2, FRMD8, UTP20, LRRTM3, HDAC10, CHRDL1, MED12L, CRYBB2, DDX60,
SPAG8, ADAM11, OPHN1, EVI5L, GABRQ, NKX2-1, VPS52, SRRD, NSMCE4A, TRIM14, DSTYK, SLC35D3, KLC4, CHRAC1, LOC100156611, NELFB, KLHL32, IKBKG, RPL22, OAT, OAS1, LRP12, LOC100153094, ZNF582, ZC3H12B,
ZFYVE9, SOD2, FOXI2, MCU, NRIP3, TKTL2, KATNB1, KBTBD3, ZFYVE26, EPHA7, MAPK10, TRMT10C, ITGB1BP2, ITGA2B, DRC2, WDR91, PNKP, LOC110259104, PRDM12, ASAP3, VLDLR, SPRED3, FAM43A, CARS2, TTC27,
LRRC24, LIMK1, N4BP3, LYPLA2, ADAP2, CYRIA, ADGRG2, ELAVL3, SBSN, OLFML3, SLC35E3, HSPA12A, MTRR, CEP290, TMEM245, CLDN14, COL9A2, UBTD1, GNL1, VIPAS39, DHX29, BDKRB2, IFFO1, ACOT13, AGBL5,
TDP1, KRIT1, ABI2, BAP1, EXOSC3, NSRP1, ERI1, MTMR11, PGBD5, A0A5G2RGZ8_PIG, NRARP, CDK3, ATP6V1H, OR5C1, CLDN18, PPM1J, C2orf72, PRMT9, OSBP2, HAS2, KRT75, CYP2U1, SULF2, SLC35A1, IMPA1,
REPS2, RIPK4, CCNB3, MAP3K8, ACVRL1, TMEM140, TLNRD1, TACO1, SSBP3, GDF10, PRDM6, COIL, TNNI1, THTPA, SLC5A8, HDGFL1, NUS1, DOK2, SORBS1, CYB5R3, ABCA6, ALDH2, NDUFS5, TFE3, GAR1,
NOX1, PARPBP, MAGI2, TOMM7, PPP1R21, ENTREP2, TRAPPC11, ZSCAN12, ZNF438, CES1, SEMA3B, RAB11FIP4, TPBG, DHX36, AP4B1, LOC100516631, ENO4, GXYLT2, DBNL, SLC35D1, RBM12B, CHAD, HIPK3, A0A5G2QE41_PIG, CDC34,
IL34, NIBAN2, SOHLH1, ZNF410, GASK1A, PM20D1, FNBP1L, CNOT6, HLA-DOB, ZBTB26, TRMT11, GBP2, FOLR2, TFR2, CCL24, CTRB2, B9D2, OPRK1, KCNG4, EPHB3, SPACA4, IFT57, MSRB2, TWF1, PLEKHS1,
LOC100513259, ZDHHC23, ANO10, INO80E, PEX14, SRXN1, AGPAT2, ERICH3, CPEB2, RCCD1, UCP3, GZMM, ERCC8, RPTOR, MTX1, LY6H, SPMI, NUFIP1, ANKRD33B, TAF12, SPOUT1, PLPP5, SEC11C, PDSS1, PCMT1,
MAP3K14, LPP, MED25, LHX2, DHRS7, SPRYD4, FERMT1, ISCA2, FAM171A2, STK40, ENTREP3, CNTROB, CARMIL1, WNT5B, CYP2W1, MVK, NEURL3, GSKIP, GPAT3, HOMER2, TRAF5, CERT1, PIP4K2C, LOC100520329, TTLL12,
HDDC2, UBE2O, HSPB9, MPI, LOC100512926, SELENOM, ESRRB, ASCL4, ZNF687, ZCCHC8, TBX3, OR4K2, LOC100154821, NCOA7, TRIM59, CCDC61, UNKL, TLR8, MID1IP1, TSR3, GALP, DECR1, SGSM1, VPS54, ICAM3,
RAD17, ARRDC3, LDLRAD1, CAPRIN2, CSTF2, LSM14B, AMN, COL12A1, TIGAR, ACAD10, ITPKC, ZNF711, MGRN1, PRRG1, CADM4, C20orf194, RDH5, NIM1K, LCN6, LTBP2, INHBA, BCL11A, CSRNP3, SERPINA5, LONRF1,
AP4S1, PIN1, PPP2R5D, BMI1, CXorf38, ACKR3, ALG1, ADAMTS4, ASPHD2, SFR1, PSMA5, SNX16, LAMA4, CEP55, GUSB, RIPPLY1, SCRT1, PRRT2, TTC38, GINM1, TNFRSF1A, POLR3E, A0A5G2QG23_PIG, PCNP, RAD51C,
MDFI, MYRIP, FAM149B1, PPIP5K1, DEPDC1B, SNX18, ssc-miR-28-5p, LARS2, SLC33A1, LRP8, K7GRN6_PIG, MIR105-2, ITGA9, RPL17-C18orf32, FLRT2, ITIH4, TOMM40, TDRD1, CCDC126, SFXN2, ZGRF1, EGR2, LOC100523670, ZNF277, CUTC,
A0A5G2R693_PIG, C19orf54, RHOB, LIMK2, VAT1L, TRAP1, LAPTM4B, EFNA5, RABGEF1, SLC24A2, ssc-miR-708-5p, ITGB7, RPS11, UBAC2, ZIC3, TBC1D14, SFTPC, ADAT1, MMAB, SLC29A4, CCDC60, RBFOX1, C11orf1, GPATCH4, MRPS25,
F1RI37_PIG, MYCL, PRDM10, KMT5B, MIR187, KCNJ2, LANCL1, FNDC5, TRIM47, ATG9A, ACER2, RALGPS1, PTGES3, NEK1, RNF217, ARHGAP6, EPS8, MTFR1, C12orf66, WDR46, DNMT1, PARD6B, GPR37L1, GUF1, SNX2,
MMP15, PEX11A, PDZRN4, KDM1B, PRXL2C, LOC100515837, TMEM266, CD276, RAB36, LOC110259001, PHYHIPL, RBM24, IGFALS, ECHDC3, NTM, TPRG1L, FAM53C, IL1R1, SPATA3, ZNF789, TOE1, SLC25A13, NR2F2, SP7, OSR1,
CASP8, SLC4A1AP, ARHGEF26, SNX7, SIX2, CD1.1, DYRK3, FAABTP, TEX14, ADAMTS19, CFAP65, MYO1E, VSTM4, TUB, GALNT16, KIF5A, KBTBD8, EMILIN3, ND6, MIR218-1, PIANP, ZNF268, OASL, MPZL3, FFAR4,
AP1S1, GUCY1A1, RCAN1, WDR31, CNMD, MIR362, LOC100154979, PCSK9, LIPM, ABCC1, LOC100620339, TSTD2, FBXO17, P4HA2, MNMIP1, VPS26C, MAT2B, CSKMT, CA2, TOX3, SENP2, RHOQ, CELF1, SYNDIG1L, COMMD2,
GTSF1, IZUMO1, C17orf80, DLST, COX15, IL22RA1, VIL1, SNX20, GUCY2D, PAMR1, AK1, TMEM86A, LAMC2, AKR7A2, A0A5G2QKY7_PIG, MYO1D, TMEM25, KTN1, BCL3, SH2D7, WDFY4, SPATA18, PLOD3, ZNF25, TMEM108,
C1QL3, MEOX2, HNF1B, NSMAF, RASA3, SCAF1, EMP2, ZSWIM6, NME2, MED10, WNT1, A0A287BQ00_PIG, ABHD10, SGSM2, TRIM21, HEYL, MGAT4C, KIAA2013, PLA2G1B, HFM1, PROCR, SLC25A43, ADAP1, PTGFRN, KDELR3,
ZNF205, A0A5G2R6Z1_PIG, RNF182, SLC52A3, ONECUT2, LOC100738642, SLC25A25, PARS2, PIAS4, LIPT2, MRPL50, BMP1, SPRY2, NEXMIF, HEATR5A, OR6K3, HMOX1, GON7, FTH1, PRR19, HOXB3, F12, GPR176, A0A5G2QIM0_PIG, CCDC107,
GFOD1, PLEKHH2, FNDC3B, DISP2, CCDC80, C4orf46, GET1, KPNA7, LAMB1, RRP8, MYL1, CBLN4, TOR1AIP2, ADCY2, IGSF9B, TOP3B, PRTFDC1, SLC16A12, SHROOM2, RGS18, ARL11, RNF152, KLHDC7A, MIR551A, PSD,
STK36, TMPRSS6, ZNF423, PRLR, C1H15orf61, CD38, METAP1D, SORCS3, C3, DBP, POLR3GL, EPHX3, ISX, PCDH15, PYCR2, SGF29, AP3M2, JAM2, MTM1, SMAD9, FIG4, POLG, SAG, OTC, SETD1A

Term: thymus
A glandular structure of largely lymphoid tissue that functions especially in the development of the body's immune system, is present in the young of most vertebrates typically in the upper anterior chest or at the base of the neck, and tends to atrophy in the adult.
Identifier: BTO:0001374
Parent terms: is a lymphoid tissue; is a endocrine gland; part of thorax; part of immune system
